Organism: Sus scrofa
Source: Gene Ontology annotations
Aspect: biological process
Evidence codes: ISS sequence or structural similarity

Genes annotated directly (1):
- TP53 (tumor protein p53): involved in, ISS

GO term: oligodendrocyte apoptotic process
Any apoptotic process in an oligodendrocyte. Oligodendrocytes belong to a class of large neuroglial (macroglial) cells in the central nervous system, where they form the insulating myelin sheath of axons.
Identifier: GO:0097252
Parent terms: is a glial cell apoptotic process
